GO Biological Process 2018
Organism: Danio rerio
Source: FishEnrichr
Each entry lists genes annotated to a Gene Ontology biological process.

nuclear polyadenylation-dependent tRNA catabolic process (GO:0071038): exosc7, exosc8, exosc9, tent4a, exosc2, exosc3
regulation of amyloid precursor protein biosynthetic process (GO:0042984): necab1, necab2, necab3, itm2ca, itm2bb, itm2cb, itm2ba
tetrahydrobiopterin biosynthetic process (GO:0006729): qdprb.4, gch1, gch2, sprb, qdprb.1, qdpra, qdprb.2, spra
regulation of systemic arterial blood pressure by vasopressin (GO:0001992): oxtrb, oxtra, si:dkey-178o16, avpr2l, avpr2ab, avpr1ab, avpr2aa, avpr1aa
glycogen catabolic process (GO:0005980): pygmb, pygma, aglb, pygb, agla, pygl, rb1cc1
regulation of phosphoprotein phosphatase activity (GO:0043666): tiprl, ppp1r15a, ppp1r11, mastl, ppp1r2, ppp1r12a, ppp1r15b
SRP-dependent cotranslational protein targeting to membrane, translocation (GO:0006616): srp9, srp72, srp19, sec61a1b, sec61a1a, sec61b
positive regulation of pseudopodium assembly (GO:0031274): cdc42ep5, cdc42ep4a, cdc42ep4b, zgc:154093, cdc42ep1b, cdc42ep1a, cdc42ep2, cdc42ep3
RNA polymerase II transcriptional preinitiation complex assembly (GO:0051123): taf11, taf12, taf6, med6, taf7, gtf2a2, taf6l
establishment of cell polarity involved in ameboidal cell migration (GO:0003365): amotl2b, amotl2a, gpc4, amot, amotl1
malate metabolic process (GO:0006108): fh, LOC101882012, me2, me1, me3, LOC100535417, mdh1aa, mdh1b
tumor necrosis factor-mediated signaling pathway (GO:0033209): chuk, zgc:153759, si:dkey-23c22, si:ch211-261n11, zgc:153631, ikbkb
late endosome to vacuole transport via multivesicular body sorting pathway (GO:0032511): leprot, tmem50a, zgc:92045, vps36, vps25, snf8, vps28
toxin transport (GO:1901998): antxr2a, antxr2b, antxr1a, antxr1b, antxr1c, antxr1d
intermembrane lipid transfer (GO:0120009): plekha3, si:ch73-269m23, gltpd2b, cptp, cert1b, cert1a, plekha8, gltpb
regulation of dephosphorylation (GO:0035303): igbp1, inpp5ka, inpp5kb, ppp1r14aa, ppp1r14bb, ppp1r14ba, ppp1r14c, ppp1r14ab
prostaglandin metabolic process (GO:0006693): ptges, zgc:56585, hpgd, mgst1.1, prxl2b, ptges3b, ptges3a, ptgis
adenine salvage (GO:0006168): prtfdc1a, hprt1l, hprt1, prtfdc1b, zgc:174895, aprt
peptidyl-serine dephosphorylation (GO:0070262): ppp2r2bb, ppp2r2aa, ppp2r2ba, ppp2r2cb, ppp2r2ab, ppp2r2d, ppp2r2ca
positive regulation of ATP-dependent microtubule motor activity, plus-end-directed (GO:2000582): dnal4a, dnal4b, dynll1, dync1i2b, dync1i2a, dync1i1
glucose 6-phosphate metabolic process (GO:0051156): gpia, gpib, g6pc3, pgls, g6pc1b, g6pc1a.1
zinc II ion transmembrane import (GO:0071578): slc39a5, slc39a4, slc39a14, slc39a8, slc39a6, slc39a10
positive regulation of translational initiation (GO:0045948): rps6kb1b, dazl, polr2d, polr2g, rps6kb1a
RNA phosphodiester bond hydrolysis, endonucleolytic (GO:0090502): pop7, rpp30, las1l, rnaseh1, pop1
zymogen activation (GO:0031638): cyfip2, si:ch73-127m5, plat, plaua, plaub, si:ch211-51a6
phosphatidylethanolamine biosynthetic process (GO:0006646): chpt1, cept1b, cept1a, selenoi, pisd
posttranslational protein targeting to endoplasmic reticulum membrane (GO:0006620): sec61a1b, sgtb, get3, sec61a1a, hyou1, sec63, sec61b
complement receptor mediated signaling pathway (GO:0002430): c5ar1, si:ch211-137j23, c3ar1, fpr1, si:dkey-42l23, si:ch211-240b21, LOC101885604, si:dkey-117a8
rgn: atp1b4, letm2, letm1
O-glycan processing, core 1 (GO:0016267): c1galt1c1, c1galt1b, LOC564281, si:dkey-202e17, c1galt1a
cGMP-mediated signaling (GO:0019934): prkar2ab, gucy1b1, prkar1aa, prkar2aa, prkar1ab, prkar1b, gucy1b2
UDP-N-acetylglucosamine biosynthetic process (GO:0006048): uap1l1, pgm3, uap1, gnpnat1, gnpda2, gnpda1
chaperone-mediated protein complex assembly (GO:0051131): si:ch211-131k2, ptges3b, ptges3a, lonp1, pfdn6
U4 snRNA 3'-end processing (GO:0034475): exosc5, exosc6, exosc7, exosc8, exosc9, exosc2, exosc3, exosc4
high-density lipoprotein particle assembly (GO:0034380): si:dkey-7f3, zgc:162608, apoea, apoa1a, apoa1b, apoeb, apoa4a, apoa4b
glycerol-3-phosphate metabolic process (GO:0006072): gk5, gnpat, gpam, si:ch73-21k16, zgc:172295, gpat2
growth hormone receptor signaling pathway (GO:0060396): ghrb, lepr, smtlb, smtla, gh1, ghra
COPII-coated vesicle budding (GO:0090114): sec16b, sec13, sec23a, sec23b, sec31b, pef1, sec31a, klhl12
peroxisome fission (GO:0016559): dnm3a, dnm2a, dnm1a, dnm1b, pex11a, pex11b, fis1
platelet-derived growth factor receptor signaling pathway (GO:0048008): pdgfba, pdgfbb, pdgfaa, pdgfab, pdgfc, pdgfd, plat
